Organism: Mus musculus
Source: Gene Ontology annotations
Aspect: biological process
Evidence codes: IBA biological aspect of ancestor; IDA direct assay; IEA electronic annotation; IGI genetic interaction; IMP mutant phenotype; ISO sequence orthology; ISS sequence or structural similarity

Genes annotated directly (44):
- Acvr1c (activin A receptor, type IC): acts upstream of or within, IMP PMID:18480258 | involved in, IEA
- Acvr2b (activin receptor IIB): acts upstream of or within, IGI with Smad2 PMID:17849440
- Adipoq (adiponectin, C1Q and collagen domain containing): acts upstream of or within, IMP PMID:12032136; IDA PMID:12068289; IMP PMID:12068289
- Apoa2 (apolipoprotein A-II): involved in, IEA; ISO
- Arv1 (ARV1 homolog, fatty acid homeostasis modulator): acts upstream of or within, IMP PMID:29491146
- Ctsl (cathepsin L): involved in, ISS
- Egr1: involved in, IDA PMID:12689920
- Eif2b5 (eukaryotic translation initiation factor 2B, subunit 5 epsilon): involved in, ISS; ISO; IEA
- Fam3a (FAM3 metabolism regulating signaling molecule A): acts upstream of or within, IMP PMID:31944392
- Fam3c (FAM3 metabolism regulating signaling molecule C): acts upstream of or within, IDA PMID:28246289
- Fkbp1b (FK506 binding protein 1b): acts upstream of or within, IMP PMID:18466757
- Glul (glutamate-ammonia ligase): acts upstream of or within, IMP PMID:17854388
- Gpam (glycerol-3-phosphate acyltransferase, mitochondrial): acts upstream of or within, IMP PMID:15878874; IMP PMID:16054099
- Gpld1 (glycosylphosphatidylinositol specific phospholipase D1): involved in, ISS; ISO
- Gpr82 (G protein-coupled receptor 82): acts upstream of or within, IMP PMID:22216272
- Guca2b (guanylate cyclase activator 2b): involved in, IMP PMID:24898144
- Gys2 (glycogen synthase 2): involved in, ISS; ISO
- Hid1 (HID1 domain containing): acts upstream of or within, IMP (occurs in type B pancreatic cell) PMID:27751232
- Hmga1 (high mobility group AT-hook 1): acts upstream of or within, IDA PMID:32123163
- Hnf1a (HNF1 homeobox A): acts upstream of or within, IMP PMID:9733737 | involved in, IEA
- Hnf1b (HNF1 homeobox B): acts upstream of or within, IMP PMID:15142986 | involved in, IEA
- Hnf4a (hepatic nuclear factor 4, alpha): involved in, IMP PMID:15761495; ISO
- Ildr2 (immunoglobulin-like domain containing receptor 2): acts upstream of or within, IMP PMID:18654634
- Irs2 (insulin receptor substrate 2): involved in, IDA PMID:15572028
- Jagn1 (jagunal vesicle mediated transporter 1): acts upstream of or within, IMP PMID:26882284
- Jmjd8 (jumonji domain containing 8): acts upstream of or within, IMP (occurs in adipocyte) PMID:34957483
- Mafa (MAF bZIP transcription factor A): involved in, ISS; IBA; IEA; ISO
- Neurod1 (neurogenic differentiation 1): involved in, IEA; ISO
- Nnat (neuronatin): acts upstream of or within, IMP PMID:15793245
- Pfkl (phosphofructokinase, liver, B-type): acts upstream of or within, IDA PMID:9287040 | involved in, IEA; ISO
- Ppara (peroxisome proliferator activated receptor alpha): acts upstream of or within, IDA (occurs in hepatocyte) PMID:23238934
- Prlh (prolactin releasing hormone): acts upstream of or within, IMP PMID:19033670
- Rasal2 (RAS protein activator like 2): involved in, IMP PMID:28580280
- Rmi1 (RecQ mediated genome instability 1): acts upstream of or within, IMP PMID:20050919
- Sarm1 (sterile alpha and HEAT/Armadillo motif containing 1): acts upstream of or within, IMP PMID:17724133
- Selenot (selenoprotein T): acts upstream of or within, IMP PMID:23913443
- Sesn2 (sestrin 2): acts upstream of or within, IGI with Lep PMID:22958918; IGI with Sesn3 PMID:22958918; IMP PMID:22958918
- Sgcb (sarcoglycan, beta (dystrophin-associated glycoprotein)): acts upstream of or within, IMP PMID:19494113
- Sidt2 (SID1 transmembrane family, member 2): acts upstream of or within, IMP PMID:23776622
- Slc30a8 (solute carrier family 30 (zinc transporter), member 8): involved in, IMP PMID:19450229; IBA; ISO; IEA
- Smad2 (SMAD family member 2): acts upstream of or within, IGI with Acvr2b PMID:17849440
- Srebf1 (sterol regulatory element binding transcription factor 1): acts upstream of or within, IMP PMID:18178930
- Tcf7l2 (transcription factor 7 like 2, T cell specific, HMG box): involved in, IMP PMID:19168596
- Zbed3 (zinc finger, BED type containing 3): involved in, ISS; IEA; ISO

Genes annotated directly: involved in, IEA (15):
Gipr, Selenos, Txnip, Trh, Gpx1, Col6a2, Camp, Gip, Elavl1, Ppard, Angpt2, Ucn3, Ucp2, Cartpt, Tgfb1

Genes annotated directly: involved in, ISO; IEA (5):
- Casp3 (caspase 3)
- Gckr (glucokinase regulatory protein)
- Gjd3 (gap junction protein, delta 3)
- Nr0b2 (nuclear receptor subfamily 0, group B, member 2)
- Pdx1 (pancreatic and duodenal homeobox 1)

Genes annotated directly: involved in, ISO (15):
- Thbs1 (thrombospondin 1)
- Casp6 (caspase 6)
- Pfkfb2 (6-phosphofructo-2-kinase/fructose-2,6-biphosphatase 2)
- Vamp2 (vesicle-associated membrane protein 2)
- Eif2b4 (eukaryotic translation initiation factor 2B, subunit 4 delta)
- Gck (glucokinase)
- Pfkfb1 (6-phosphofructo-2-kinase/fructose-2,6-biphosphatase 1)
- Khk (ketohexokinase)
- Eif2b1 (eukaryotic translation initiation factor 2B, subunit alpha)
- Eif2b3 (eukaryotic translation initiation factor 2B, subunit 3)
- Ncf2 (neutrophil cytosolic factor 2)
- Glp1r (glucagon-like peptide 1 receptor)
- Ep300 (E1A binding protein p300)
- Mlxipl (MLX interacting protein-like)
- Eif2b2 (eukaryotic translation initiation factor 2B, subunit 2 beta)

Further genes annotated to more specific terms (90):
Aacs, Adcy8, Ager, Ang2, Apoc3, Aqp4, Casr, Ccdc186, Ccl2, Cga, Col1a1, Cpe, Cyba, Cyp7a1, Endog, Ern1, Foxa2, Foxo3, Fshb, Fshr, Gas6, Gata4, Gclc, Gclm, Ghrhr,
Gper1, Grk2, Icam1, Igf1, Igf1r, Ins1, Kat5, Kcnb1, Kcnj11, Lin28a, Mir130a, Mir192, Mir200a, Mir27a, Mir320, Mir337, Mir369, Mir379, Mir410, Mir532, Ncf1, Nppa, Nptx1, Ogt, Oprk1,
Pax2, Pck1, Pck2, Pik3ca, Ppp3ca, Prkaa1, Prkaa2, Prkaca, Ptprn, Ptprn2, Rab11b, Rab11fip2, Rab11fip5, Rab34, Rack1, Raf1, Rbm4, Rptor, Serpinf1, Sin3a, Slc12a6, Slc12a7, Slc29a1, Slc39a14, Smad3,
Smad4, Sox4, Srf, Star, Syt13, Syt4, Tcam1, Tra2b, Trem2, Unc13b, Usf1, Usf2, Vcam1, Xbp1, Zbtb20

GO term: response to glucose
Any process that results in a change in state or activity of a cell or an organism (in terms of movement, secretion, enzyme production, gene expression, etc.) as a result of a glucose stimulus.
Identifier: GO:0009749
Synonyms: response to glucose stimulus
Parent terms: is a response to hexose
Child terms with annotated genes: cellular response to glucose stimulus (99)
